Organism: Homo sapiens
Source: miEAA, miRBase Seed family mature

microRNAs (2):
hsa-miR-579-3p hsa-miR-664b-3p

microRNA set: UCAUUUG
